Organism: Homo sapiens
Source: GTRD 20.06 (part 9 of 17)
Method: at least one ChIP-seq meta-cluster of the factor in the promoter, -1000 to +100 bp from the transcription start site

Bound genes, continued:
ENSG00000268744, ENSG00000268750, ENSG00000268751, ENSG00000268758, ENSG00000268784, ENSG00000268790, ENSG00000268797, ENSG00000268803, ENSG00000268849, ENSG00000268858, ENSG00000268864, ENSG00000268869, ENSG00000268870, ENSG00000268884, ENSG00000268889, ENSG00000268922, ENSG00000268938, ENSG00000268951, ENSG00000268957, ENSG00000268991, ENSG00000268992, ENSG00000268997, ENSG00000269009, ENSG00000269014, ENSG00000269019,
ENSG00000269021, ENSG00000269026, ENSG00000269028, ENSG00000269032, ENSG00000269035, ENSG00000269037, ENSG00000269038, ENSG00000269054, ENSG00000269069, ENSG00000269082, ENSG00000269095, ENSG00000269107, ENSG00000269110, ENSG00000269118, ENSG00000269119, ENSG00000269130, ENSG00000269139, ENSG00000269145, ENSG00000269148, ENSG00000269151, ENSG00000269172, ENSG00000269179, ENSG00000269181, ENSG00000269236, ENSG00000269237,
ENSG00000269242, ENSG00000269243, ENSG00000269253, ENSG00000269274, ENSG00000269303, ENSG00000269304, ENSG00000269307, ENSG00000269352, ENSG00000269354, ENSG00000269373, ENSG00000269383, ENSG00000269388, ENSG00000269403, ENSG00000269419, ENSG00000269458, ENSG00000269460, ENSG00000269469, ENSG00000269471, ENSG00000269473, ENSG00000269476, ENSG00000269483, ENSG00000269514, ENSG00000269516, ENSG00000269519, ENSG00000269533,
ENSG00000269546, ENSG00000269547, ENSG00000269549, ENSG00000269580, ENSG00000269588, ENSG00000269590, ENSG00000269646, ENSG00000269667, ENSG00000269681, ENSG00000269693, ENSG00000269706, ENSG00000269721, ENSG00000269737, ENSG00000269741, ENSG00000269749, ENSG00000269755, ENSG00000269776, ENSG00000269786, ENSG00000269787, ENSG00000269800, ENSG00000269811, ENSG00000269837, ENSG00000269839, ENSG00000269848, ENSG00000269859,
ENSG00000269896, ENSG00000269921, ENSG00000269939, ENSG00000269941, ENSG00000269945, ENSG00000269954, ENSG00000269961, ENSG00000269966, ENSG00000269968, ENSG00000269998, ENSG00000270008, ENSG00000270024, ENSG00000270067, ENSG00000270069, ENSG00000270084, ENSG00000270090, ENSG00000270093, ENSG00000270098, ENSG00000270111, ENSG00000270132, ENSG00000270136, ENSG00000270149, ENSG00000270160, ENSG00000270166, ENSG00000270177,
ENSG00000270188, ENSG00000270200, ENSG00000270204, ENSG00000270218, ENSG00000270223, ENSG00000270228, ENSG00000270234, ENSG00000270236, ENSG00000270243, ENSG00000270244, ENSG00000270249, ENSG00000270252, ENSG00000270255, ENSG00000270257, ENSG00000270258, ENSG00000270269, ENSG00000270273, ENSG00000270282, ENSG00000270299, ENSG00000270301, ENSG00000270308, ENSG00000270313, ENSG00000270316, ENSG00000270321, ENSG00000270322,
ENSG00000270324, ENSG00000270330, ENSG00000270332, ENSG00000270342, ENSG00000270344, ENSG00000270347, ENSG00000270352, ENSG00000270354, ENSG00000270359, ENSG00000270367, ENSG00000270369, ENSG00000270372, ENSG00000270378, ENSG00000270381, ENSG00000270382, ENSG00000270385, ENSG00000270393, ENSG00000270400, ENSG00000270401, ENSG00000270402, ENSG00000270405, ENSG00000270409, ENSG00000270411, ENSG00000270412, ENSG00000270413,
ENSG00000270419, ENSG00000270421, ENSG00000270423, ENSG00000270427, ENSG00000270433, ENSG00000270435, ENSG00000270443, ENSG00000270458, ENSG00000270469, ENSG00000270477, ENSG00000270491, ENSG00000270494, ENSG00000270495, ENSG00000270499, ENSG00000270500, ENSG00000270503, ENSG00000270504, ENSG00000270506, ENSG00000270513, ENSG00000270516, ENSG00000270518, ENSG00000270532, ENSG00000270533, ENSG00000270541, ENSG00000270549,
ENSG00000270552, ENSG00000270562, ENSG00000270570, ENSG00000270576, ENSG00000270578, ENSG00000270587, ENSG00000270593, ENSG00000270598, ENSG00000270604, ENSG00000270605, ENSG00000270607, ENSG00000270610, ENSG00000270612, ENSG00000270614, ENSG00000270618, ENSG00000270619, ENSG00000270623, ENSG00000270632, ENSG00000270664, ENSG00000270665, ENSG00000270666, ENSG00000270670, ENSG00000270673, ENSG00000270681, ENSG00000270682,
ENSG00000270688, ENSG00000270689, ENSG00000270690, ENSG00000270694, ENSG00000270695, ENSG00000270699, ENSG00000270702, ENSG00000270706, ENSG00000270708, ENSG00000270710, ENSG00000270711, ENSG00000270712, ENSG00000270713, ENSG00000270714, ENSG00000270726, ENSG00000270727, ENSG00000270728, ENSG00000270739, ENSG00000270745, ENSG00000270748, ENSG00000270750, ENSG00000270753, ENSG00000270754, ENSG00000270761, ENSG00000270764,
ENSG00000270766, ENSG00000270767, ENSG00000270775, ENSG00000270776, ENSG00000270780, ENSG00000270781, ENSG00000270782, ENSG00000270788, ENSG00000270790, ENSG00000270798, ENSG00000270799, ENSG00000270802, ENSG00000270804, ENSG00000270807, ENSG00000270808, ENSG00000270811, ENSG00000270812, ENSG00000270839, ENSG00000270849, ENSG00000270856, ENSG00000270859, ENSG00000270861, ENSG00000270866, ENSG00000270868, ENSG00000270874,
ENSG00000270876, ENSG00000270889, ENSG00000270890, ENSG00000270891, ENSG00000270896, ENSG00000270897, ENSG00000270915, ENSG00000270924, ENSG00000270927, ENSG00000270929, ENSG00000270945, ENSG00000270954, ENSG00000270957, ENSG00000270960, ENSG00000270976, ENSG00000270980, ENSG00000270982, ENSG00000270983, ENSG00000270986, ENSG00000270987, ENSG00000270992, ENSG00000270993, ENSG00000270996, ENSG00000270997, ENSG00000271002,
ENSG00000271013, ENSG00000271022, ENSG00000271025, ENSG00000271028, ENSG00000271040, ENSG00000271042, ENSG00000271047, ENSG00000271049, ENSG00000271057, ENSG00000271063, ENSG00000271064, ENSG00000271072, ENSG00000271075, ENSG00000271078, ENSG00000271086, ENSG00000271099, ENSG00000271100, ENSG00000271101, ENSG00000271105, ENSG00000271109, ENSG00000271113, ENSG00000271115, ENSG00000271118, ENSG00000271119, ENSG00000271123,
ENSG00000271128, ENSG00000271129, ENSG00000271136, ENSG00000271137, ENSG00000271138, ENSG00000271149, ENSG00000271150, ENSG00000271157, ENSG00000271159, ENSG00000271163, ENSG00000271173, ENSG00000271177, ENSG00000271180, ENSG00000271181, ENSG00000271187, ENSG00000271190, ENSG00000271192, ENSG00000271195, ENSG00000271196, ENSG00000271200, ENSG00000271214, ENSG00000271219, ENSG00000271220, ENSG00000271232, ENSG00000271240,
ENSG00000271250, ENSG00000271251, ENSG00000271253, ENSG00000271257, ENSG00000271264, ENSG00000271267, ENSG00000271269, ENSG00000271272, ENSG00000271275, ENSG00000271278, ENSG00000271284, ENSG00000271298, ENSG00000271302, ENSG00000271307, ENSG00000271309, ENSG00000271315, ENSG00000271318, ENSG00000271322, ENSG00000271335, ENSG00000271340, ENSG00000271349, ENSG00000271350, ENSG00000271353, ENSG00000271355, ENSG00000271358,
ENSG00000271361, ENSG00000271362, ENSG00000271365, ENSG00000271370, ENSG00000271377, ENSG00000271380, ENSG00000271397, ENSG00000271399, ENSG00000271400, ENSG00000271404, ENSG00000271414, ENSG00000271418, ENSG00000271426, ENSG00000271429, ENSG00000271430, ENSG00000271437, ENSG00000271443, ENSG00000271455, ENSG00000271462, ENSG00000271474, ENSG00000271482, ENSG00000271483, ENSG00000271484, ENSG00000271486, ENSG00000271490,
ENSG00000271495, ENSG00000271498, ENSG00000271499, ENSG00000271500, ENSG00000271511, ENSG00000271525, ENSG00000271526, ENSG00000271536, ENSG00000271537, ENSG00000271538, ENSG00000271544, ENSG00000271547, ENSG00000271558, ENSG00000271560, ENSG00000271569, ENSG00000271573, ENSG00000271576, ENSG00000271578, ENSG00000271581, ENSG00000271586, ENSG00000271596, ENSG00000271598, ENSG00000271600, ENSG00000271606, ENSG00000271608,
ENSG00000271609, ENSG00000271612, ENSG00000271629, ENSG00000271631, ENSG00000271644, ENSG00000271666, ENSG00000271677, ENSG00000271680, ENSG00000271681, ENSG00000271693, ENSG00000271698, ENSG00000271707, ENSG00000271711, ENSG00000271714, ENSG00000271727, ENSG00000271741, ENSG00000271749, ENSG00000271779, ENSG00000271784, ENSG00000271793, ENSG00000271849, ENSG00000271853, ENSG00000271855, ENSG00000271857, ENSG00000271874,
ENSG00000271880, ENSG00000271888, ENSG00000271889, ENSG00000271894, ENSG00000271900, ENSG00000271918, ENSG00000271938, ENSG00000271943, ENSG00000271949, ENSG00000271977, ENSG00000271980, ENSG00000271991, ENSG00000272002, ENSG00000272006, ENSG00000272053, ENSG00000272057, ENSG00000272068, ENSG00000272078, ENSG00000272081, ENSG00000272086, ENSG00000272104, ENSG00000272135, ENSG00000272139, ENSG00000272145, ENSG00000272146,
ENSG00000272154, ENSG00000272160, ENSG00000272162, ENSG00000272164, ENSG00000272170, ENSG00000272172, ENSG00000272192, ENSG00000272195, ENSG00000272205, ENSG00000272237, ENSG00000272250, ENSG00000272259, ENSG00000272269, ENSG00000272273, ENSG00000272277, ENSG00000272281, ENSG00000272282, ENSG00000272297, ENSG00000272298, ENSG00000272299, ENSG00000272305, ENSG00000272319, ENSG00000272346, ENSG00000272356, ENSG00000272381,
ENSG00000272384, ENSG00000272389, ENSG00000272407, ENSG00000272410, ENSG00000272438, ENSG00000272442, ENSG00000272443, ENSG00000272446, ENSG00000272455, ENSG00000272459, ENSG00000272476, ENSG00000272502, ENSG00000272508, ENSG00000272523, ENSG00000272524, ENSG00000272525, ENSG00000272546, ENSG00000272554, ENSG00000272556, ENSG00000272562, ENSG00000272579, ENSG00000272601, ENSG00000272617, ENSG00000272619, ENSG00000272639,
ENSG00000272645, ENSG00000272647, ENSG00000272657, ENSG00000272660, ENSG00000272661, ENSG00000272662, ENSG00000272663, ENSG00000272677, ENSG00000272679, ENSG00000272692, ENSG00000272693, ENSG00000272694, ENSG00000272710, ENSG00000272714, ENSG00000272721, ENSG00000272724, ENSG00000272734, ENSG00000272741, ENSG00000272752, ENSG00000272762, ENSG00000272772, ENSG00000272801, ENSG00000272815, ENSG00000272822, ENSG00000272853,
ENSG00000272865, ENSG00000272869, ENSG00000272884, ENSG00000272888, ENSG00000272894, ENSG00000272896, ENSG00000272897, ENSG00000272911, ENSG00000272916, ENSG00000272917, ENSG00000272921, ENSG00000272927, ENSG00000272931, ENSG00000272933, ENSG00000272967, ENSG00000272969, ENSG00000272980, ENSG00000272981, ENSG00000272994, ENSG00000273004, ENSG00000273007, ENSG00000273009, ENSG00000273015, ENSG00000273018, ENSG00000273025,
ENSG00000273046, ENSG00000273047, ENSG00000273049, ENSG00000273062, ENSG00000273066, ENSG00000273084, ENSG00000273088, ENSG00000273106, ENSG00000273112, ENSG00000273129, ENSG00000273137, ENSG00000273142, ENSG00000273154, ENSG00000273155, ENSG00000273167, ENSG00000273171, ENSG00000273179, ENSG00000273184, ENSG00000273189, ENSG00000273217, ENSG00000273234, ENSG00000273249, ENSG00000273252, ENSG00000273259, ENSG00000273265,
ENSG00000273269, ENSG00000273270, ENSG00000273272, ENSG00000273291, ENSG00000273297, ENSG00000273299, ENSG00000273331, ENSG00000273340, ENSG00000273341, ENSG00000273345, ENSG00000273356, ENSG00000273372, ENSG00000273389, ENSG00000273407, ENSG00000273432, ENSG00000273433, ENSG00000273444, ENSG00000273472, ENSG00000273497, ENSG00000273512, ENSG00000273537, ENSG00000273541, ENSG00000273570, ENSG00000273571, ENSG00000273586,
ENSG00000273596, ENSG00000273612, ENSG00000273623, ENSG00000273628, ENSG00000273637, ENSG00000273654, ENSG00000273658, ENSG00000273674, ENSG00000273677, ENSG00000273701, ENSG00000273720, ENSG00000273721, ENSG00000273724, ENSG00000273731, ENSG00000273734, ENSG00000273736, ENSG00000273750, ENSG00000273763, ENSG00000273767, ENSG00000273784, ENSG00000273796, ENSG00000273800, ENSG00000273812, ENSG00000273844, ENSG00000273876,
ENSG00000273885, ENSG00000273894, ENSG00000273903, ENSG00000273904, ENSG00000273908, ENSG00000273942, ENSG00000273961, ENSG00000273988, ENSG00000273997, ENSG00000273998, ENSG00000274006, ENSG00000274024, ENSG00000274033, ENSG00000274051, ENSG00000274055, ENSG00000274059, ENSG00000274064, ENSG00000274086, ENSG00000274114, ENSG00000274116, ENSG00000274149, ENSG00000274154, ENSG00000274167, ENSG00000274173, ENSG00000274197,
ENSG00000274212, ENSG00000274214, ENSG00000274225, ENSG00000274235, ENSG00000274259, ENSG00000274269, ENSG00000274272, ENSG00000274293, ENSG00000274310, ENSG00000274316, ENSG00000274317, ENSG00000274321, ENSG00000274322, ENSG00000274326, ENSG00000274346, ENSG00000274378, ENSG00000274396, ENSG00000274397, ENSG00000274409, ENSG00000274420, ENSG00000274430, ENSG00000274446, ENSG00000274468, ENSG00000274471, ENSG00000274481,
ENSG00000274491, ENSG00000274500, ENSG00000274503, ENSG00000274520, ENSG00000274527, ENSG00000274541, ENSG00000274547, ENSG00000274551, ENSG00000274562, ENSG00000274579, ENSG00000274594, ENSG00000274605, ENSG00000274637, ENSG00000274647, ENSG00000274664, ENSG00000274666, ENSG00000274680, ENSG00000274691, ENSG00000274693, ENSG00000274702, ENSG00000274721, ENSG00000274730, ENSG00000274732, ENSG00000274740, ENSG00000274748,
ENSG00000274755, ENSG00000274760, ENSG00000274769, ENSG00000274775, ENSG00000274798, ENSG00000274817, ENSG00000274819, ENSG00000274823, ENSG00000274827, ENSG00000274832, ENSG00000274836, ENSG00000274864, ENSG00000274874, ENSG00000274879, ENSG00000274884, ENSG00000274903, ENSG00000274915, ENSG00000274922, ENSG00000274930, ENSG00000274934, ENSG00000274944, ENSG00000274949, ENSG00000274977, ENSG00000274985, ENSG00000275001,
ENSG00000275011, ENSG00000275017, ENSG00000275029, ENSG00000275033, ENSG00000275038, ENSG00000275054, ENSG00000275069, ENSG00000275071, ENSG00000275103, ENSG00000275106, ENSG00000275110, ENSG00000275115, ENSG00000275121, ENSG00000275129, ENSG00000275130, ENSG00000275131, ENSG00000275134, ENSG00000275138, ENSG00000275157, ENSG00000275161, ENSG00000275198, ENSG00000275201, ENSG00000275227, ENSG00000275294, ENSG00000275339,
ENSG00000275348, ENSG00000275359, ENSG00000275361, ENSG00000275372, ENSG00000275386, ENSG00000275387, ENSG00000275395, ENSG00000275400, ENSG00000275406, ENSG00000275419, ENSG00000275437, ENSG00000275448, ENSG00000275461, ENSG00000275468, ENSG00000275480, ENSG00000275490, ENSG00000275503, ENSG00000275508, ENSG00000275515, ENSG00000275547, ENSG00000275559, ENSG00000275585, ENSG00000275589, ENSG00000275592, ENSG00000275609,
ENSG00000275613, ENSG00000275630, ENSG00000275634, ENSG00000275645, ENSG00000275646, ENSG00000275647, ENSG00000275656, ENSG00000275666, ENSG00000275673, ENSG00000275674, ENSG00000275688, ENSG00000275693, ENSG00000275733, ENSG00000275756, ENSG00000275772, ENSG00000275784, ENSG00000275785, ENSG00000275801, ENSG00000275811, ENSG00000275827, ENSG00000275839, ENSG00000275860, ENSG00000275871, ENSG00000275875, ENSG00000275905,
ENSG00000275908, ENSG00000275919, ENSG00000275929, ENSG00000275939, ENSG00000275944, ENSG00000275945, ENSG00000275948, ENSG00000275956, ENSG00000275958, ENSG00000275981, ENSG00000275997, ENSG00000276030, ENSG00000276057, ENSG00000276067, ENSG00000276074, ENSG00000276087, ENSG00000276089, ENSG00000276100, ENSG00000276107, ENSG00000276116, ENSG00000276140, ENSG00000276141, ENSG00000276150, ENSG00000276156, ENSG00000276185,
ENSG00000276206, ENSG00000276210, ENSG00000276233, ENSG00000276277, ENSG00000276302, ENSG00000276332, ENSG00000276385, ENSG00000276386, ENSG00000276398, ENSG00000276413, ENSG00000276418, ENSG00000276426, ENSG00000276427, ENSG00000276431, ENSG00000276460, ENSG00000276470, ENSG00000276486, ENSG00000276490, ENSG00000276494, ENSG00000276496, ENSG00000276507, ENSG00000276514, ENSG00000276521, ENSG00000276528, ENSG00000276530,
ENSG00000276535, ENSG00000276538, ENSG00000276570, ENSG00000276576, ENSG00000276586, ENSG00000276609, ENSG00000276627, ENSG00000276632, ENSG00000276637, ENSG00000276664, ENSG00000276667, ENSG00000276670, ENSG00000276675, ENSG00000276678, ENSG00000276680, ENSG00000276685, ENSG00000276706, ENSG00000276718, ENSG00000276722, ENSG00000276730, ENSG00000276738, ENSG00000276758, ENSG00000276763, ENSG00000276771, ENSG00000276784,
ENSG00000276805, ENSG00000276828, ENSG00000276859, ENSG00000276868, ENSG00000276892, ENSG00000276897, ENSG00000276923, ENSG00000276945, ENSG00000276958, ENSG00000276963, ENSG00000276975, ENSG00000276991, ENSG00000276992, ENSG00000277013, ENSG00000277035, ENSG00000277040, ENSG00000277041, ENSG00000277066, ENSG00000277072, ENSG00000277099, ENSG00000277103, ENSG00000277108, ENSG00000277109, ENSG00000277112, ENSG00000277119,
ENSG00000277124, ENSG00000277129, ENSG00000277142, ENSG00000277162, ENSG00000277171, ENSG00000277188, ENSG00000277192, ENSG00000277227, ENSG00000277269, ENSG00000277290, ENSG00000277304, ENSG00000277311, ENSG00000277320, ENSG00000277324, ENSG00000277327, ENSG00000277357, ENSG00000277367, ENSG00000277422, ENSG00000277427, ENSG00000277435, ENSG00000277438, ENSG00000277444, ENSG00000277447, ENSG00000277460, ENSG00000277469,
ENSG00000277479, ENSG00000277486, ENSG00000277490, ENSG00000277492, ENSG00000277493, ENSG00000277496, ENSG00000277502, ENSG00000277511, ENSG00000277524, ENSG00000277527, ENSG00000277542, ENSG00000277553, ENSG00000277563, ENSG00000277568, ENSG00000277572, ENSG00000277583, ENSG00000277598, ENSG00000277599, ENSG00000277602, ENSG00000277611, ENSG00000277640, ENSG00000277653, ENSG00000277655, ENSG00000277670, ENSG00000277694,
ENSG00000277705, ENSG00000277708, ENSG00000277718, ENSG00000277732, ENSG00000277737, ENSG00000277748, ENSG00000277752, ENSG00000277757, ENSG00000277764, ENSG00000277766, ENSG00000277782, ENSG00000277803, ENSG00000277830, ENSG00000277878, ENSG00000277907, ENSG00000277916, ENSG00000277922, ENSG00000277948, ENSG00000277966, ENSG00000277967, ENSG00000277968, ENSG00000277981, ENSG00000277986, ENSG00000277994, ENSG00000278004,
ENSG00000278009, ENSG00000278013, ENSG00000278020, ENSG00000278026, ENSG00000278029, ENSG00000278040, ENSG00000278041, ENSG00000278045, ENSG00000278050, ENSG00000278055, ENSG00000278072, ENSG00000278106, ENSG00000278113, ENSG00000278130, ENSG00000278144, ENSG00000278180, ENSG00000278181, ENSG00000278182, ENSG00000278193, ENSG00000278200, ENSG00000278205, ENSG00000278206, ENSG00000278215, ENSG00000278217, ENSG00000278234,
ENSG00000278292, ENSG00000278305, ENSG00000278324, ENSG00000278330, ENSG00000278333, ENSG00000278334, ENSG00000278342, ENSG00000278382, ENSG00000278388, ENSG00000278400, ENSG00000278408, ENSG00000278410, ENSG00000278413, ENSG00000278421, ENSG00000278448, ENSG00000278451, ENSG00000278454, ENSG00000278487, ENSG00000278498, ENSG00000278499, ENSG00000278513, ENSG00000278526, ENSG00000278531, ENSG00000278543, ENSG00000278577,
ENSG00000278587, ENSG00000278589, ENSG00000278592, ENSG00000278621, ENSG00000278635, ENSG00000278638, ENSG00000278647, ENSG00000278650, ENSG00000278655, ENSG00000278667, ENSG00000278678, ENSG00000278683, ENSG00000278687, ENSG00000278694, ENSG00000278708, ENSG00000278736, ENSG00000278744, ENSG00000278754, ENSG00000278773, ENSG00000278791, ENSG00000278797, ENSG00000278802, ENSG00000278822, ENSG00000278830, ENSG00000278842,
ENSG00000278859, ENSG00000278860, ENSG00000278861, ENSG00000278862, ENSG00000278863, ENSG00000278866, ENSG00000278867, ENSG00000278875, ENSG00000278877, ENSG00000278879, ENSG00000278881, ENSG00000278883, ENSG00000278887, ENSG00000278888, ENSG00000278892, ENSG00000278893, ENSG00000278894, ENSG00000278896, ENSG00000278897, ENSG00000278898, ENSG00000278901, ENSG00000278905, ENSG00000278908, ENSG00000278909, ENSG00000278911,
ENSG00000278913, ENSG00000278914, ENSG00000278915, ENSG00000278922, ENSG00000278924, ENSG00000278926, ENSG00000278928, ENSG00000278929, ENSG00000278934, ENSG00000278938, ENSG00000278939, ENSG00000278941, ENSG00000278945, ENSG00000278948, ENSG00000278949, ENSG00000278951, ENSG00000278952, ENSG00000278953, ENSG00000278957, ENSG00000278959, ENSG00000278963, ENSG00000278964, ENSG00000278965, ENSG00000278966, ENSG00000278967,
ENSG00000278969, ENSG00000278972, ENSG00000278973, ENSG00000278975, ENSG00000278977, ENSG00000278982, ENSG00000278983, ENSG00000278985, ENSG00000278986, ENSG00000278987, ENSG00000278990, ENSG00000278991, ENSG00000278992, ENSG00000278993, ENSG00000278995, ENSG00000278998, ENSG00000278999, ENSG00000279001, ENSG00000279002, ENSG00000279004, ENSG00000279005, ENSG00000279009, ENSG00000279011, ENSG00000279013, ENSG00000279014,
ENSG00000279015, ENSG00000279016, ENSG00000279019, ENSG00000279021, ENSG00000279022, ENSG00000279026, ENSG00000279029, ENSG00000279030, ENSG00000279033, ENSG00000279034, ENSG00000279035, ENSG00000279036, ENSG00000279040, ENSG00000279043, ENSG00000279044, ENSG00000279045, ENSG00000279048, ENSG00000279049, ENSG00000279056, ENSG00000279061, ENSG00000279063, ENSG00000279065, ENSG00000279066, ENSG00000279067, ENSG00000279068,
ENSG00000279069, ENSG00000279073, ENSG00000279074, ENSG00000279075, ENSG00000279076, ENSG00000279077, ENSG00000279082, ENSG00000279083, ENSG00000279084, ENSG00000279086, ENSG00000279089, ENSG00000279090, ENSG00000279093, ENSG00000279095, ENSG00000279098, ENSG00000279100, ENSG00000279103, ENSG00000279106, ENSG00000279107, ENSG00000279113, ENSG00000279114, ENSG00000279117, ENSG00000279119, ENSG00000279121, ENSG00000279122,
ENSG00000279123, ENSG00000279125, ENSG00000279126, ENSG00000279128, ENSG00000279129, ENSG00000279136, ENSG00000279137, ENSG00000279138, ENSG00000279139, ENSG00000279140, ENSG00000279142, ENSG00000279143, ENSG00000279144, ENSG00000279147, ENSG00000279149, ENSG00000279152, ENSG00000279156, ENSG00000279160, ENSG00000279161, ENSG00000279162, ENSG00000279164, ENSG00000279166, ENSG00000279171, ENSG00000279172, ENSG00000279173,
ENSG00000279174, ENSG00000279176, ENSG00000279180, ENSG00000279181, ENSG00000279183, ENSG00000279187, ENSG00000279189, ENSG00000279190, ENSG00000279193, ENSG00000279196, ENSG00000279198, ENSG00000279199, ENSG00000279201, ENSG00000279204, ENSG00000279205, ENSG00000279207, ENSG00000279212, ENSG00000279213, ENSG00000279214, ENSG00000279219, ENSG00000279220, ENSG00000279221, ENSG00000279222, ENSG00000279223, ENSG00000279225,
ENSG00000279227, ENSG00000279229, ENSG00000279230, ENSG00000279233, ENSG00000279235, ENSG00000279238, ENSG00000279239, ENSG00000279243, ENSG00000279246, ENSG00000279248, ENSG00000279251, ENSG00000279253, ENSG00000279255, ENSG00000279256, ENSG00000279257, ENSG00000279259, ENSG00000279262, ENSG00000279264, ENSG00000279266, ENSG00000279268, ENSG00000279271, ENSG00000279277, ENSG00000279281, ENSG00000279283, ENSG00000279286,
ENSG00000279288, ENSG00000279289, ENSG00000279295, ENSG00000279297, ENSG00000279299, ENSG00000279300, ENSG00000279302, ENSG00000279305, ENSG00000279306, ENSG00000279310, ENSG00000279311, ENSG00000279315, ENSG00000279319, ENSG00000279320, ENSG00000279322, ENSG00000279326, ENSG00000279329, ENSG00000279330, ENSG00000279332, ENSG00000279333, ENSG00000279336, ENSG00000279337, ENSG00000279339, ENSG00000279340, ENSG00000279343,
ENSG00000279346, ENSG00000279347, ENSG00000279348, ENSG00000279349, ENSG00000279353, ENSG00000279354, ENSG00000279357, ENSG00000279358, ENSG00000279360, ENSG00000279361, ENSG00000279362, ENSG00000279363, ENSG00000279365, ENSG00000279366, ENSG00000279368, ENSG00000279369, ENSG00000279370, ENSG00000279372, ENSG00000279374, ENSG00000279378, ENSG00000279379, ENSG00000279381, ENSG00000279382, ENSG00000279384, ENSG00000279386,
ENSG00000279388, ENSG00000279390, ENSG00000279391, ENSG00000279392, ENSG00000279393, ENSG00000279394, ENSG00000279403, ENSG00000279407, ENSG00000279410, ENSG00000279412, ENSG00000279413, ENSG00000279414, ENSG00000279421, ENSG00000279422, ENSG00000279423, ENSG00000279427, ENSG00000279428, ENSG00000279429, ENSG00000279430, ENSG00000279431, ENSG00000279434, ENSG00000279435, ENSG00000279441, ENSG00000279444, ENSG00000279446,
ENSG00000279447, ENSG00000279448, ENSG00000279450, ENSG00000279452, ENSG00000279453, ENSG00000279454, ENSG00000279455, ENSG00000279458, ENSG00000279459, ENSG00000279460, ENSG00000279461, ENSG00000279464, ENSG00000279465, ENSG00000279472, ENSG00000279473, ENSG00000279474, ENSG00000279478, ENSG00000279481, ENSG00000279482, ENSG00000279484, ENSG00000279485, ENSG00000279487, ENSG00000279488, ENSG00000279491, ENSG00000279497,
ENSG00000279502, ENSG00000279503, ENSG00000279504, ENSG00000279505, ENSG00000279507, ENSG00000279509, ENSG00000279513, ENSG00000279515, ENSG00000279517, ENSG00000279518, ENSG00000279520, ENSG00000279521, ENSG00000279524, ENSG00000279528, ENSG00000279530, ENSG00000279531, ENSG00000279532, ENSG00000279534, ENSG00000279536, ENSG00000279537, ENSG00000279538, ENSG00000279539, ENSG00000279541, ENSG00000279544, ENSG00000279546,
ENSG00000279551, ENSG00000279557, ENSG00000279559, ENSG00000279567, ENSG00000279570, ENSG00000279572, ENSG00000279575, ENSG00000279576, ENSG00000279579, ENSG00000279581, ENSG00000279584, ENSG00000279586, ENSG00000279588, ENSG00000279589, ENSG00000279591, ENSG00000279592, ENSG00000279599, ENSG00000279600, ENSG00000279601, ENSG00000279602, ENSG00000279605, ENSG00000279608, ENSG00000279609, ENSG00000279610, ENSG00000279611,
ENSG00000279613, ENSG00000279617, ENSG00000279619, ENSG00000279620, ENSG00000279621, ENSG00000279625, ENSG00000279628, ENSG00000279629, ENSG00000279630, ENSG00000279631, ENSG00000279632, ENSG00000279635, ENSG00000279637, ENSG00000279640, ENSG00000279641, ENSG00000279644, ENSG00000279648, ENSG00000279650, ENSG00000279659, ENSG00000279660, ENSG00000279663, ENSG00000279665, ENSG00000279670, ENSG00000279671, ENSG00000279672,
ENSG00000279673, ENSG00000279675, ENSG00000279676, ENSG00000279677, ENSG00000279679, ENSG00000279682, ENSG00000279686, ENSG00000279689, ENSG00000279691, ENSG00000279692, ENSG00000279693, ENSG00000279696, ENSG00000279698, ENSG00000279700, ENSG00000279701, ENSG00000279702, ENSG00000279704, ENSG00000279707, ENSG00000279708, ENSG00000279711, ENSG00000279713, ENSG00000279715, ENSG00000279716, ENSG00000279718, ENSG00000279720,
ENSG00000279722, ENSG00000279724, ENSG00000279725, ENSG00000279730, ENSG00000279741, ENSG00000279742, ENSG00000279743, ENSG00000279744, ENSG00000279746, ENSG00000279747, ENSG00000279748, ENSG00000279752, ENSG00000279753, ENSG00000279755, ENSG00000279756, ENSG00000279757, ENSG00000279758, ENSG00000279764, ENSG00000279766, ENSG00000279767, ENSG00000279768, ENSG00000279772, ENSG00000279774, ENSG00000279775, ENSG00000279777,
ENSG00000279778, ENSG00000279781, ENSG00000279785, ENSG00000279789, ENSG00000279790, ENSG00000279791, ENSG00000279794, ENSG00000279796, ENSG00000279798, ENSG00000279799, ENSG00000279803, ENSG00000279806, ENSG00000279809, ENSG00000279811, ENSG00000279814, ENSG00000279817, ENSG00000279819, ENSG00000279821, ENSG00000279824, ENSG00000279827, ENSG00000279833, ENSG00000279835, ENSG00000279836, ENSG00000279838, ENSG00000279839,
ENSG00000279840, ENSG00000279842, ENSG00000279845, ENSG00000279846, ENSG00000279850, ENSG00000279852, ENSG00000279859, ENSG00000279861, ENSG00000279862, ENSG00000279863, ENSG00000279865, ENSG00000279872, ENSG00000279874, ENSG00000279875, ENSG00000279876, ENSG00000279877, ENSG00000279879, ENSG00000279880, ENSG00000279881, ENSG00000279883, ENSG00000279884, ENSG00000279885, ENSG00000279886, ENSG00000279892, ENSG00000279894,
ENSG00000279900, ENSG00000279901, ENSG00000279905, ENSG00000279908, ENSG00000279909, ENSG00000279913, ENSG00000279916, ENSG00000279917, ENSG00000279921, ENSG00000279925, ENSG00000279929, ENSG00000279931, ENSG00000279935, ENSG00000279937, ENSG00000279939, ENSG00000279940, ENSG00000279942, ENSG00000279946, ENSG00000279951, ENSG00000279956, ENSG00000279958, ENSG00000279962, ENSG00000279963, ENSG00000279964, ENSG00000279965

Factor: FOXA1 (forkhead box A1)
